microRNA set: PRICKLE1
Species: Homo sapiens
Database: miEAA, NPInter mature

microRNAs (50):
- hsa-miR-106a-3p
- hsa-miR-1224-3p
- hsa-miR-1258
- hsa-miR-1264
- hsa-miR-128-3p
- hsa-miR-1305
- hsa-miR-136-3p
- hsa-miR-16-1-3p
- hsa-miR-200c-3p
- hsa-miR-216a-3p
- hsa-miR-25-3p
- hsa-miR-3121-3p
- hsa-miR-3122
- hsa-miR-3130-3p
- hsa-miR-3137
- hsa-miR-3152-3p
- hsa-miR-3176
- hsa-miR-320e
- hsa-miR-331-3p
- hsa-miR-335-3p
- hsa-miR-33a-3p
- hsa-miR-340-3p
- hsa-miR-363-3p
- hsa-miR-367-3p
- hsa-miR-3681-3p
- hsa-miR-374b-3p
- hsa-miR-424-3p
- hsa-miR-4307
- hsa-miR-4320
- hsa-miR-450b-3p
- hsa-miR-451a
- hsa-miR-487b-3p
- hsa-miR-500a-3p
- hsa-miR-501-3p
- hsa-miR-502-3p
- hsa-miR-519a-3p
- hsa-miR-519b-3p
- hsa-miR-519c-3p
- hsa-miR-520d-3p
- hsa-miR-520f-3p
- hsa-miR-524-3p
- hsa-miR-542-3p
- hsa-miR-548s
- hsa-miR-551b-3p
- hsa-miR-557
- hsa-miR-623
- hsa-miR-651-5p
- hsa-miR-655-3p
- hsa-miR-92a-1-5p
- hsa-miR-92b-3p
